Organism: Homo sapiens
Source: Enrichr library Reactome 2022
Set type: genes taking part in a curated pathway
Resource: https://reactome.org/download-data

Genes (36):
ATRIP, CDC25A, CDC25C, CDC45, CDC6, CDC7, CDK2, CHEK1, CLSPN, DBF4, HUS1, MCM10, MCM3, MCM4, MCM5, MCM6, MCM7, MCM8, ORC3, ORC4, ORC5, ORC6, POLR1A, POLR1B, RAD17,
RAD9A, RAD9B, RFC2, RFC3, RFC4, RFC5, RPA3, RRAD, SERPINA2, SLC25A15, SLC25A2

Set: Activation Of ATR In Response To Replication Stress R-HSA-176187
